Organism: Homo sapiens
Source: HGNC gene groups

Members (51):
SLC19A1 AKAP13 DDX3Y BCL2A1 C19orf48P CTSH USP9Y MYO1G WNK1 SLC1A5 RESF1 PUM3 HMHB1 TRIM22 BCAT2 PI4K2B SON APOBEC3B ARHGAP45 GEMIN4 ZNF419 P2RX5 MR1 EBI3 UGT2B17
KDM5D RPS4Y1 SP110 TYMP MTHFD1 TMSB4Y NUP133 TRIP10 DPH1 CD19 SWAP70 ERBB2 LY75 CENPM PDCD11 HEATR1 HMSD PTK2B PRCP UTY SSR1 ARHGDIB ERAP1 TOR3A TRIM42
PKN3

Gene group: Minor histocompatibility antigens
Minor histocompatibility antigens (a.k.a. MHA) are receptors on the cellular surface of donated organs that are known to give an immunological response in some organ transplants. They cause problems of rejection less frequently than those of the major histocompatibility complex (MHC). Minor histocompatibility antigens are due to normal proteins that are in themselves polymorphic in a given population. Even when a transplant donor and recipient are identical with respect to their major histocompatibility complex genes, the amino acid differences in minor proteins can cause the grafted tissue to be slowly rejected.
Identifier: HGNC group 870
